Compound: NSC309874
Species: Homo sapiens
Database: Probes & Drugs

Targets (4):
- MEN1 (menin 1): biochemical pActivity 5.1
- KMT2A (lysine methyltransferase 2A): biochemical pActivity 5.1
- NPSR1 (neuropeptide S receptor 1): biochemical pActivity 4.9
- RORC (RAR related orphan receptor C): biochemical pActivity 4.45
